GO term: intermediate filament cytoskeleton organization
Species: Macaca mulatta
Database: Gene Ontology annotations
Description: A process that is carried out at the cellular level which results in the assembly, arrangement of constituent parts, or disassembly of cytoskeletal structures comprising intermediate filaments and their associated proteins.
Identifier: GO:0045104
Synonyms: intermediate filament cytoskeleton organisation
Parent terms: is a cytoskeleton organization; is a intermediate filament-based process
Child terms with annotated genes: intermediate filament organization (65); neurofilament cytoskeleton organization (3); postsynaptic intermediate filament cytoskeleton organization (3)
Aspect: biological process
Evidence codes: IBA biological aspect of ancestor; IEA electronic annotation

Genes annotated directly (3):
- DSP (desmoplakin): involved in, IBA; IEA
- EVPL (envoplakin): involved in, IBA; IEA
- SACK1H (scaffolding CK1 anchoring protein H): involved in, IBA; IEA

Genes annotated directly: involved in, IEA; IBA (4):
MACF1, PPL, DST, PLEC

Genes annotated directly: involved in, IEA (4):
- CSNK1A1 (casein kinase 1 alpha 1)
- KRT3 (keratin 3)
- KRT74 (keratin 74)
- SYNM (synemin)

Genes annotated directly: involved in, IBA (4):
A0A5F7ZC49, A0A5F7ZHW8, F7GUQ6, KRT18

Further genes annotated to more specific terms (64):
- AGFG1 (ArfGAP with FG repeats 1)
- AGFG2 (ArfGAP with FG repeats 2)
- ATF2 (activating transcription factor 2)
- ATP8A2 (ATPase phospholipid transporting 8A2)
- BBLN (bublin coiled coil protein)
- BFSP1 (beaded filament structural protein 1)
- BFSP2 (beaded filament structural protein 2)
- DES (desmin)
- DNAJB6 (DnaJ heat shock protein family (Hsp40) member B6)
- GFAP (glial fibrillary acidic protein)
- INA (internexin neuronal intermediate filament protein alpha)
- KRT1 (keratin 1)
- KRT10 (keratin 10)
- KRT12 (keratin 12)
- KRT13 (keratin 13)
- KRT16 (keratin 16)
- KRT19 (keratin 19)
- KRT2 (keratin 2)
- KRT20 (keratin 20)
- KRT23 (keratin 23)
- KRT24 (keratin 24)
- KRT25 (keratin 25)
- KRT26 (keratin 26)
- KRT27 (keratin 27)
- KRT28 (keratin 28)
- KRT32 (keratin 32)
- KRT33A (keratin 33A)
- KRT35 (keratin 35)
- KRT36 (keratin 36)
- KRT37 (keratin 37)
- KRT39 (keratin 39)
- KRT4 (keratin 4)
- KRT40 (keratin 40)
- KRT7 (keratin 7)
- KRT71 (keratin 71)
- KRT73 (keratin 73)
- KRT75 (keratin 75)
- KRT76 (keratin 76)
- KRT78 (keratin 78)
- KRT79 (keratin 79)
- KRT80 (keratin 80)
- KRT82 (keratin 82)
- KRT84 (keratin 84)
- KRT85 (keratin 85)
- KRT86 (keratin 86)
- KRT9 (keratin 9)
- LOC100424162 (keratin, type II cytoskeletal 6C)
- LOC697511 (keratin, type II cuticular Hb1)
- LOC705939 (keratin, type I cuticular Ha3-II)
- LOC706063 (keratin, type I cuticular Ha4)
- LOC706173 (keratin, type I cuticular Ha1)
- LOC706390 (keratin, type I cuticular Ha8)
- LOC718942 (keratin, type II cytoskeletal 6A)
- LOC718983 (keratin, type II cytoskeletal 1b)
- MTM1 (myotubularin 1)
- NEFH (neurofilament heavy chain)
- NEFL (neurofilament light chain)
- NEFM (neurofilament medium chain)
- PKP1 (plakophilin 1)
- PKP2 (plakophilin 2)
- PRPH (peripherin)
- SOD1 (superoxide dismutase 1)
- TCHH (trichohyalin)
- VIM (vimentin)
